Organism: Mus musculus
Source: miEAA, GO Annotations indirect mature

microRNAs (2):
- mmu-miR-363-3p
- mmu-miR-1a-3p

microRNA set: positive regulation of semaphorin-plexin signaling pathway involved in outflow tract morphogenesis (GO:2000764)
